Organism: Schizosaccharomyces pombe
Source: PomBase single-locus phenotype annotations

Genes whose perturbation gives this phenotype (4):
- atf1 (Atf-CREB family transcription factor Atf1): atf1delta (deletion, Western blot assay) PMID:11751918
- cpc2 (40S ribosomal protein RACK1): cpc2-R36D,K38E (amino_acid_mutation, Not assayed or wild type, Chromatography) PMID:19625445; cpc2delta (deletion, Western blot assay) PMID:19625445; cpc2delta (deletion, Chromatography) PMID:19625445
- pap1 (DNA-binding transcription factor, oxidative stress-responsive Pap1/Caf3): pap1delta (deletion, reporter gene assay) PMID:16258240
- srk1 (MAPK-activated protein kinase Srk1): srk1delta (deletion, Western blot assay) PMID:15629716

Phenotype: decreased protein level during cellular response to salt stress
A cell phenotype observed in the vegetative growth phase of the life cycle in which the amount of protein measured in a cell during a cellular response to salt stress is lower than normal. Total protein or a specific protein may be affected.
Identifier: FYPO:0003930
Synonyms: decreased protein level during cellular response to salt stress during vegetative growth; reduced protein level during cellular response to salt stress
Parent terms: is a decreased protein level during vegetative growth
